Organism: Canis lupus familiaris
Source: Gene Ontology annotations
Aspect: biological process
Evidence codes: IBA biological aspect of ancestor; IEA electronic annotation

Genes annotated directly (4):
- GATA6 (GATA binding protein 6): involved in, IEA
- GPX1 (glutathione peroxidase 1): involved in, IEA
- MYL7 (myosin light chain 7): involved in, IBA
- RANGRF (RAN guanine nucleotide release factor): involved in, IEA

Genes annotated directly: involved in, IBA; IEA (4):
SGCG, SGCD, SGCZ, TRDN

Further genes annotated to more specific terms (38):
A0A8I3MQN7, A0A8I3P4I4, A0A8I3PYI8, ATP1B1, CACNA1D, CACNA2D1, CACNB2, CASQ2, CSRP3, DLG1, GRK2, KCNA5, KCNE2, KCNE3, KCNE5, KCNH2, KCNJ8, KCNQ1, MYH7, MYL2, MYL3, MYL4, PKP2, RYR2, SCN10A,
SCN1A, SCN1B, SCN2B, SCN3B, SCN5A, SNTA1, TCAP, TNNC1, TNNI1, TNNI2, TNNI3, TNNT2, TTN

GO term: heart contraction
The multicellular organismal process in which the heart decreases in volume in a characteristic way to propel blood through the body.
Identifier: GO:0060047
Synonyms: heart beating
Parent terms: is a heart process; part of blood circulation
Child terms with annotated genes: cardiac muscle contraction (38)
